# adherens junction organization

Organism: Macaca mulatta
Source: Gene Ontology annotations
Aspect: biological process
Evidence codes: IBA biological aspect of ancestor; IEA electronic annotation

A process that is carried out at the cellular level which results in the assembly, arrangement of constituent parts, or disassembly of an adherens junction. An adherens junction is a cell-cell junction composed of the epithelial cadherin-catenin complex at which the cytoplasmic face of the plasma membrane is attached to actin filaments.

Genes annotated directly (2):
- CDH5 (cadherin 5): involved in, IBA; IEA
- CDH1 (cadherin 1): involved in, IBA; IEA

Genes annotated directly: involved in, IEA (4):
- ADAM10 (ADAM metallopeptidase domain 10)
- EPHA4 (EPH receptor A4)
- FLOT1 (flotillin 1)
- PLEC (plectin)

Genes annotated directly: involved in, IBA (20):
- CDH10 (cadherin 10)
- CDH11 (cadherin 11)
- CDH12 (cadherin 12)
- CDH13 (cadherin 13)
- CDH15 (cadherin 15)
- CDH17 (cadherin 17)
- CDH18 (cadherin 18)
- CDH19 (cadherin 19)
- CDH2 (cadherin 2)
- CDH20 (cadherin 20)
- CDH22 (cadherin 22)
- CDH24 (cadherin 24)
- CDH26 (cadherin 26)
- CDH3 (cadherin 3)
- CDH4 (cadherin 4)
- CDH6 (cadherin 6)
- CDH7 (cadherin 7)
- CDH8 (cadherin 8)
- CDH9 (cadherin 9)
- CSK (C-terminal Src kinase)

Further genes annotated to more specific terms (17):
ACTB, AFDN, CAMSAP3, CTNNB1, DSG3, FERMT2, HIPK1, INAVA, JAM3, KIFC3, MTSS1, PAK2, PLEKHA7, RAMP2, SMAD7, TBCD, VCL

Identifier: GO:0034332
Synonyms: adherens junction organisation
Parent terms: is a cell-cell junction organization
Child terms with annotated genes: adherens junction assembly (10); adherens junction maintenance (7)
